Organism: Homo sapiens
Source: miEAA, GO Annotations indirect mature

microRNAs (34):
- hsa-miR-3191-5p
- hsa-miR-3685
- hsa-miR-4789-3p
- hsa-miR-603
- hsa-miR-10b-3p
- hsa-miR-3662
- hsa-miR-5571-3p
- hsa-miR-143-3p
- hsa-miR-4770
- hsa-miR-329-3p
- hsa-miR-29a-5p
- hsa-miR-301a-5p
- hsa-miR-4653-5p
- hsa-miR-5702
- hsa-miR-146a-3p
- hsa-miR-937-5p
- hsa-miR-377-3p
- hsa-miR-3941
- hsa-miR-7975
- hsa-miR-1252-3p
- hsa-miR-301b-5p
- hsa-miR-8485
- hsa-miR-4789-5p
- hsa-miR-3920
- hsa-miR-138-1-3p
- hsa-miR-4708-5p
- hsa-miR-335-3p
- hsa-miR-3921
- hsa-miR-384
- hsa-miR-362-3p
- hsa-miR-4775
- hsa-miR-5011-5p
- hsa-miR-190a-3p
- hsa-miR-6088

microRNA set: MHC class Ib protein complex binding (GO:0023025)
